Gene set: regulation of DNA replication (GO:0006275)
Species: Drosophila melanogaster
Database: FlyEnrichr library GO Biological Process 2018
Set type: genes annotated to a Gene Ontology biological process

Genes (14):
CycE, SuUR, Nos, RecQ4, plu, CG11788, geminin, Cdc7, gnu, eco, E2f2, chif, Blm, Rbf
